Organism: Homo sapiens
Source: ChEA3 tissue library, other lower GI
Content: genes co-expressed with the factor in samples of this tissue

Co-expressed genes (300):
ZNF283, ZNF382, SNX29P2, FAM227A, ZNF791, ZFP42, PRXL2C, OR7D2, NSRP1, RILPL1, ZNF567, RNASE10, ATAD3C, C17orf75, DRAXIN, MPV17L, TRIM73, C5AR2, RP11-307A17.2, RPL32P3, AC110926.4, WDR31, SLC35E3, ZIM3, MEMO1,
ART3, MRPS17P1, FBXL20, YIPF4, CICP27, POLR1C, METTL21A, METAP2, SLC25A33, ZNF483, YTHDC1, TMEM213, ZNF557, ZNF793, VASH2, RP1-34L19.1, GTF2IP11, ARB2A, NOS2P3, GUSBP3, WHAMM, ZBTB8A, AHI1, NEUROD2, SLIRP-OT1,
BTBD7P1, C1orf167, EIF5B, MITD1, DMC1, AAK1, XPNPEP3, AK9, GMEB1, DYNC1I2, WBP4, MGAT4C, KIN, ZBTB25, CTB-159G17.3, TAF1D, BCAS4, ZRSR2, ORC6, RP4-701O16.5, DDX46, NRDE2, ZNF26, ZNF506, UPF2,
CHST12, RP11-2I17.1, ZNF396, AC008132.13, RP11-192H23.4, ZNF556, GOSR1, ZNF70, STPG1, CEP126, HCAR1, SCRG1, TMEM266, BNIP3P28, GEMIN6, CGAS, ZNF766, ZSCAN5A, CCL5, RASEF, PGBD4, CFAP97D1, HYKK, EFCAB5, RMND5B,
ZNF383, LIN28A, SGO2, METTL2B, POLR1G, PCNX2, RP11-111M22.2, POLR2J3, LYRM7, ABCB5, LRCH3, WDR76, AC083899.1, LILRA2, CD200, TRIM16L, ZBTB8B, RPS6P20, RNPC3, HNRNPA1P54, ZNF620, FUT1, ZNF8, FTLP6, RP11-566K19.12,
MTFMT, DHFR2, RP11-345J4.5, ARID4B, CNBD2, RSRC2, PEX26, TRMT10B, ERICH1, LYPD5, CTC-539A10.7, SLC24A1, RP11-346I3.2, CCDC142, LDLRAD2, SCAND2P, RP5-1198O20.5, ACOT9, ATP1A4, C15orf40, TADA2A, EIF3J, ZNF157, RFC1, E2F3P2,
PCDHGA5, SFSWAP, TRIML2, HMGB1P5, DDX10, PRP4K, TBCCD1, SLC4A8, KCNK6, KCNG4, HMGXB4, DNAL1, CACNA1A, HEMK1, ZNF774, IHO1, ODCP, FAM133B, CCDC122, ZNF665, DOCK8-AS1, NMT2, HINT3, AFG2A, AP006285.1,
AP006285.2, OSGEP, LLPH, EMX2, ACBD7, AC025335.1, GIGYF2, DUSP28, IFT54, SNRNP27, ST18, NEK5, CDK11A, CBX3, GGCX, MPHOSPH8, BORCS8, CCDC150, PIDD1, ZC3H8, CRPPA, ZNF431, CCR4, ZNF99, ZNF724,
SYAP1, WDR12, MTO1, PCDHGB8P, ZNHIT3, BBOF1, PANO1, TUBD1, AIRIM, RAB13, COPS7B, MTRFR, NOP58, CEP89, AP003068.18, AC019109.1, SERF1A, SPC24, MOBP, AC073065.3, SEC62, TRIM72, TOP1, ETF1P2, TERF2,
MSH5, PTPN2, KBTBD12, POLB, LSM8, AP1M1, NEMF, ZC3H13, SLC36A2, ZNF835, SLC26A8, RP11-444E17.6, ARMC10, GTF2IP1, RPAIN, CMB9-22P13.1, RBM28, RPS11P6, TTYH1, ATXN2, TRAPPC5, RBFOX3, SERPINB10, SLCO1A2, LARP1B,
PCDHA4, FBXO43, NMNAT1, LHFPL4, FBXO36, STAG3L3, TSLIG1, MMACHC, OR7E94P, CTD-2521M24.4, SPRYD4, TRUB2, ARL17B, C2CD3, CTC-543D15.1, CTB-167G5.6, FCRL2, KNOP1, ALG14, PPIG, RPS6KA5, TRAPPC2, MRNIP, DZANK1, ZNHIT6,
SYF2, SFI1, AP000275.65, FRG1HP, CACNG8, CD28, NUGGC, BNIPL, RP11-34P1.1, RSBN1L, CNR2, SRRM1, ALG11, KCNA7, STRIP2, HOGA1, SNRNP35, RP11-429P3.2, GP6, FOXH1, TTLL7, ZNF713, RABL2B, BRD3, OPA3

Transcription factor: ZKSCAN3 (zinc finger with KRAB and SCAN domains 3)
